# NCI-H1048

Organism: Homo sapiens
Source: Harmonizome dataset Klijn et al., Nat. Biotechnol., 2015 Cell Line Gene Expression Profiles
Set type: cell line
Association: gene-cell line associations by differential expression of gene across cell lines
Measurement: gene expression by RNA-seq

disease: carcinoma; small cell lung cancer (lung primary) (Cell Line Ontology, CLO_0007979)

High expression (1050):
SNRPE, ADGRB2, NREP, AGBL5, ADNP2, CUEDC2, HPF1, NT5DC2, BCKDHB, AVIL, CACYBP, SRP9, XRCC5, KCNAB3, PSMB1, SPC25, NEK2, ETV7, NDUFB4, ZNF428, ANKS1B, HDAC9, DCP2, COL2A1, CRYBB2P1,
CDH24, DESI2, TEAD2, APAF1, SRSF7, CERS6, H2AC20, SRRM5, C12orf57, HMGB1, LOC148709, NSL1, KHDRBS1, SEPHS1, SNRNP27, NUCKS1, CLUL1, DTL, FGGY, CENPL, MT-TW, DDX6, ZNF695, ARHGEF19, GABARAP,
MRPS14, SOX9, EIF4EBP2, PTTG1, HNRNPD, SH3RF1, SUMO1, CENPS-CORT, PPA2, ANXA1, DPY30, DYNLT2B, HAUS1, MEGF11, TPGS2, SUMO2, DHRS13, NDUFB6, HMGN2, CENPS, EMILIN3, TRA2B, BATF3, ZNF670-ZNF695, CIB2,
SETMAR, CCDC50, HADH, BACC1, CALM3, PIN4, HNRNPK, TMEM237, NDUFA6, GLIS3, VPS37D, ACADSB, PRDX2, FANCG, C1QL4, LPGAT1, FAM111A, PDE6D, MSANTD3-TMEFF1, RBM15B, RBMX, GSTA4, ZNF232, B4GALT2, DIPK2A,
TUBB2B, H2AZ1, SOX4, PIGC, HDGFL3, PAK6, CLPP, MZT2B, ZNF672, NDUFA7, RAB29, ELP5, HMGN5, PAFAH1B3, C9orf40, SAE1, STARD4-AS1, MDK, CCSAP, MACROH2A2, MARCHF5, CSPG5, HMGXB4, MFAP2, PTMA,
SLC30A9, RNF2, NENF, MIR497HG, VPS45, NUP133, VPS72, CDIPTOSP, RPA1, PRUNE1, THUMPD3, ASRGL1, XXYLT1, SKA2, DNPH1, TIPRL, PRR19, NCOA5, PXMP2, TMEFF1, SGO1, POGK, PGBD1, PIANP, RND2,
MEX3A, MATR3, TTLL1, TBCD, OLFM2, H3-3A, MAD2L2, RRM1, ARPC5, HMGN1, TMEM183A, PSMA4, SMO, KLHL23, OAZ2, RBM14-RBM4, TMA7, VASH2, CAVIN4, SRP14, NAA38, GMCL1, ZNF496, ELAVL1, DHX9,
USP46, RGL1, LIN9, STAB1, COP1, MRPL23, H3P6, CASP6, EGR1, MCUB, PHOSPHO2-KLHL23, EXOSC9, PLA2G12A, YWHAE, PPP4R2, TXNDC16, TBCA, DCHS1, ACBD6, PGRMC1, NSG1, CRLF1, GSTCD, U2AF1, FH,
TTC38, PTOV1, TBCE, PLAA, EFNB3, SRSF3, ZNF595, ETNK2, BUB3, DPYSL3, SLC25A5-AS1, SNRNP40, KREMEN1, CDK2AP1, IPO9, CTDSPL2, ZMYND10, SEM1, NFKBIA, TMEM9, HNRNPA0, ALDH9A1, HMGB3, TSPAN6, KIFAP3,
RFX3, PBRM1, NT5C3B, TMTC4, RAD51C, MIR3917, SEPTIN5, RPS6KC1, HAPLN3, DBR1, DYNC2I2, EDARADD, CDKN1C, UBB, PACC1, PRCC, FIBP, NMU, NDUFB11, CNOT7, COX7C, UCK1, SRSF1, COX6A1, KIF11,
KLHL22, TMEM106C, CGGBP1, TSLIG3B, CILP2, C1QL1, MTA2, DEAF1, FAM111B, NDRG2, TXNL4A, TMEM102, KDM5B, AASS, SNAPIN, CSTF3, LOC341056, DGCR6L, GCA, TMEM161B-DT, ABHD8, COX7A2, HNRNPF, RPS10, LOC100128979,
AZI2, NDUFA13, PELI2, ZNF254, COMMD2, GTF3C5, LSM2, ZCRB1, RBBP5, BOC, H2AC12, CTXN1, RAC3, NUF2, ANP32A, TATDN3, NFKBIL1, XTBD1, RHOBTB1, KLF11, RBM4, FXR2, SEPT5-GP1BB, PRKX, KLHL12,
CSRP2, PSMD14, CDC7, PLPPR3, SNRPA, MT-TR, DCLRE1A, CDC73, ARMH4, CERK, LINC00641, PMF1, YTHDF2, ARNT2, KLHDC3, ADH5, SMYD2, LRP3, EHF, KCNMB4, EFNA4, MT-TF, GNG4, PMVK, RMI1,
WDR82, PAX6, UQCR11, HMGN3-AS1, TMEM107, RNPEP, ZNF385C, IVNS1ABP, TUBB4A, SLC26A10P, ADCK2, CLGN, GPR161, PIN1, CNOT6, PMF1-BGLAP, UBE2K, NDUFA11, GNPAT, DTYMK, PALM, UBE2T, IL17RB, CNOT2, LLGL1,
UQCRC1, SLC25A11, MAGOH, HPSE, LRRC49, COXFA4, PIH1D1, FKBP1B, ISOC1, SFPQ, BEX3, BUB1B, PXYLP1, ZNF620, TUBA1B, CCDC28B, LOC100505666, FOS, FANCL, TP53BP2, ZNF678, RTF1, LINC00467, HNRNPC, PLEKHO1,
NDUFA12, CEP78, HDAC2, FAM89B, SWT1, TEX14, BORCS7-ASMT, NUSAP1, SLC37A4, TGIF2, DLG2, SPIN1, SMARCE1, HSF2BP, KIAA1191, ATG10, HNRNPCL1, RASD2, CAND1, ARPP19, RNF5P1, CDCA2, GNL1, GGPS1, STAC2,
CENPV, PTGES3, UBL7, NIPSNAP2, RNF145, DNALI1, HNRNPH3, AGPAT3, FLJ22184, LOC649330, FAAP20, GCNT2, SAP30L, ZNF32, YWHAQ, RNF144B, NXPH4, BLOC1S6, SMARCAD1, COX8A, AIF1L, TIGD3, MARCKSL1, AS3MT, ST13,
RTN3, GNB1, NTPCR, LOC100506354, SEMA6C, KBTBD4, CREB1, VANGL2, RTKN2, MIR3654, SNHG17, MEIOC, CCDC102B, INTS7, DYNLL1, HSD17B4, CNKSR3, CCDC106, LMNB1, RFC2, SAMD14, RBBP9, CENPW, SV2A, LOC100506679,
MIR3198-2, PGCKA1, MARCHF7, RAB4A, KCNN1, IRF2BP1, LNX1, C1orf198, GCFC2, LOX, TSNAX, H2AZ2, ANP32E, SCD5, RNF138, BBLN, NDUFA3, MED19, RPLP2, RPS10-NUDT3, LOC100507412, NUP54, GPX4, SRSF10, TOMM20,
EBF4, OXR1, IFNGR2, CCNA2, POMGNT2, MT-ND6, TUBB, CENPU, NDUFS5, TCEAL8, RFXANK, ATP5PO, PPM1H, TAMALIN, RPRD1A, GTPBP8, RAPGEF5, ZNF124, FIG4, TOR1AIP2, NFATC1, UCHL5, AQP1, NEURL1B, LPAR2,
B4GALNT1, AGGF1, FLOT2, TMEM266, SLC25A5, PSMA6, DHRS2, RNASEH2A, CNOT9, ATP5PF, SELENOH, RBM14, EFNA3, EIF1AX, ILF2, TOPORS, CASP3, RNR2, BCLAF1, TMEM121, RNASEK-C17orf49, TRIR, GAREM2, MIER3, CDC42EP4,
LRRC37BP1, FAM171A2, CCDC117, USP13, VCF2, QTMAN, VAMP4, LRFN1, FABP6, FRG1, CBS, TOR3A, CPSF6, ZNHIT3, MAN1A1, GPR156, SAP25, RTL6, DHX40, TTK, MCTS2, MSI1, ATP5MC3, FAM117A, ENSA,
SLC25A4, PYGO2, CIRBP, SKA3, BRME1, LCORL, BTBD6, WSB2, HDGFL2, NDUFB7, PCGF3, MTURN, EIF4E3, ASPRV1, ANGEL2, MT-TE, SUPT3H, SP4, DR1, CDPF1, TSTD1, CCNB2, GAMT, CDC5L, GLIPR2,
STAP2, BLOC1S1, C1orf35, RTN4RL2, BLMH, ENOPH1, FAM171A1, DCK, NCK2, KHK, LOC400590, RIC8B, IL13RA1, PATZ1, CHTOP, FRA10AC1, PHF13, ERV3-1, GABPA, LGALS8, BLOC1S1-RDH5, MCRIP1, DIPK1B, PPIA, NKIRAS2,
ARL8A, FAM20B, FKBP3, AHCTF1, SKAP2, BCL6B, STMN1, CACNB3, E2F3, TAF5L, UBE2D3, NRGN, CCNE2, USP39, BAD, MORF4L2-AS1, LAMTOR2, TNFRSF18, METTL13, TRAPPC2B, AKIRIN2, ZRANB1, SH3BP5L, RBM8A, PBX1,
POLR2H, EFNA2, FEN1, FAM161A, REEP1, SEPTIN3, ARL3, NCAPG, COA6, BCL7A, SLC30A4, MT-TG, ARL9, MED17, EPM2A, ERI3, NEDD1, CDCA7L, GUF1, PARP1, ENO2, CDKAL1, ITGAE, MFHAS1, FIRRM,
UBXN2B, HMGN3, LOC100294145, ZCWPW2, GLUL, WDR18, TTLL9, FAM241B, SNRPD1, CBY1, B3GALNT2, PRKACA, TMOD2, ARV1, ZFAND4, PKNOX1, API5, SAP18, TRIM36, AP5M1, LSM4, KLHDC9, ERH, CAPRIN1, BDH2,
NDUFC1, DARS2, TMSB10, SUCO, RPS4X, ZNF362, RNF5, POGLUT3, COPG2, LAGE3, PRPS2, ID2, FANCC, NARF, TSPAN7, ARF5, XRCC6, MAT2B, SNURF, DENND6A, NPHP3-AS1, DDAH2, UBR7, SNRPN, IDNK,
SCCPDH, MN1, ZNF358, ATP1A1-AS1, TLE2, CDK19, MRPL42, SBK1, IFTAP, R3HCC1, MRPL57, ATL1, TLCD3A, GCHFR, PARD6G, PMS1, PPP2R2A, TCTN2, NEK1, GNRHR2, CUTA, SLC68A1, ERICH6, NRF1, KCTD1,
MMP11, COMMD4, MACROH2A1, METTL25, BARD1, CD83, SIRT1, LRRC8B, SNORD118, BCL7C, POP7, PCGF2, SLC30A3, IL17RD, RBAKDN, VEGFB, DNAH10, ZNF219, LSM3, IDH1-AS1, SLC66A2, C6orf52, H2BC6, MRPL55, COMMD6,
TSEN15, TXNL1, ROBO1, MIF, YWHAEP1, SENP1, MORN3, C11orf65, CNOT8, HMGB2, DHDH, CADM4, LOC643387, RNASEL, MIF-AS1, LYSMD1, IGSF9, CDK2, MIR4461, METTL18, APBB2, CBX1, SNAP47, MEA1, RBM38,
RBM34, SMAD9, SNORA68, MESP1, TMEM150C, RABEP1, TIMM13, HNRNPDL, SMARCC1, DNAL4, RPS7, RPL15, TMEM117, SLC25A53, ENC1, RABIF, KDM3B, ABRACL, DPM3, PTPN9, WDR38, RBM12, SET, IP6K2, ZNF561-AS1,
CHAF1B, ZBED4, UBE2R2, ZBTB33, ENTREP3, IGFBP2, ZNF107, RNF122, PSIP1, NLN, FEZ1, ABI2, HNRNPR, HMGN2P46, H2AX, YBX3, DCAKD, FECH, AK8, WBP1, TOP2B, RHNO1, DVL2, MORN2, HNRNPA3,
YPEL1, TLE5, EFNB2, LOC100506248, STX8, DIRAS1, PTBP1, CHCHD1, SUV39H2, SVIP, FCGBP, ABCG5, MT-TH, MT-TP, ACAA2, PIGY, CNIH2, CNOT10, DHX30, UQCR10, FAM117B, RCC2, BOLA1, KLHL42, NT5M,
EXTL3, MCCD1, COL9A3, BMF, HDAC8, ZNF669, FES, TIMM17A, MIR4700, COLEC11, AKAP5, GSTP1, CCNG2, FAM20A, FAM168B, DCTN4, EMID1, CSTF2T, SMAD1, TUBA1A, HINT1, TTC16, EEF1G, TEX30, POGZ,
BAZ1A, NFYA, CCNI, SMARCB1, GPR137, PAPSS1, ARG2, CDKN3, RELL1, PHGDH, SORBS3, SNRPF, B3GNT5, C19orf25, SOD1, APBB1, ZNF45, RPL35, ALYREF, WRAP53, ZDHHC13, SIVA1, MPP2, VDAC3, NUP58,
RAN, ATP5ME, CSRNP2, TP53I13, HNRNPA1, AAAS, ENO4, TMEM81, DDX59, CHST14, POU6F1, SPATS2, UBE2V2, VBP1, TMCC2, RNF25, ACO2, PRKAR2B, SUFU, USP1, PLRG1, UNC119B, LOH12CR2, EIF4E2, TMEM151B,
DISP1, DCAF1, RAF1, ULK2, SDE2, BZW2, UBL5, CNP, TRIM69, RUNDC3B, CCDC34, MT-ATP8, BRD3, ICE2, NCAPH, TAPT1, SMYD3, VRK2, STON1, DLG3, UBXN6, FAM234B, SCAF8, RCOR3, PAIP2B,
CACFD1, LTAP1, POLR2I, DPF1, NEDD8-MDP1, HNRNPM, GCNT1, EPCIP-AS1, HTATSF1, ZNF664, HLA-H, NDUFB8, PSPH, CORT, FOCAD, PJA1, PPP1R14B, GPRC5B, TBCK, LINC00674, MIR600, BTG1, ARL6IP4, PAQR3, ZNF184,
MORN4, TPRKB, ATG4D, RHOA, IFIH1, PDCL, PPP1CA, MAD2L1, CHRNA3, TLCD4, DNAI7, NDUFA6-DT, B4GALT3, CCNB3, RAB11A, DIXDC1, SLC18A2, MRPL11, DNAJC14, CCDC148, ATP1A1, PLXNC1, ESCO2, ZNF519, ATP6V1G2-DDX39B,
HNRNPH2, ZNF821, DDX39B, CTNNBIP1, CHRNA5, RHBDL3, LRRC57, CCNE1, AGPS, SPATA17, TBC1D1, FBXO21, MRPL22, THAP7, DNAH11, SMAD4, EPHA4, NDUFS7, PSMB5, GRK4, PIMREG, C10orf88, EIF1B-AS1, EXOC5, HPCA,
ZNF33A, USP33, CBR4, RTN4R, TOR1AIP1, SEPTIN4, SAT2, RPRD2, UTP25, MRFAP1, DTWD1, NEO1, SNTA1, ATP5F1EP2, PSTK, TSNAX-DISC1, ZNF138, ZNF57, CKS1B, METTL14, MTX2, MRFAP1L1, RPA2, UQCRH, SELENOK

Low expression (542):
KMT2B, LINC00265, BMS1P4, TPCN1, PHC3, PGBD4, PMM2, RSRC1, MIR570, METTL22, DCDC2B, ZBTB43, CHD9, DNAJA3, IFT70B, AKAP8L, LOC652276, GSDMB, GNL3L, ZNF598, RFX1, ZSCAN20, SNORD49A, LOC100506746, MIR1304,
SLC4A1AP, QPCTL, PDXDC2P, SNORD73A, SMG1, NFAT5, PMS2P3, LOC100506014, ZNF121, SLC7A6OS, HAPSTR1, LTO1, GOLGA3, FLII, DHX38, SLC7A6, CHCHD5, CENPT, DCUN1D3, C1orf216, AMN1, MFSD12, SNORA16A, BFAR, ABHD16B,
WDR59, ATXN1L, SUPT6H, SPAG8, INE1, ZNF526, ZNF500, MAPK8IP3, NPFF, SRPK3, ITFG1, HERPUD1, ARFGEF2, RPL23AP64, LAT, LINC01000, PLEKHM1P1, STEEP1, NEAT1, RANBP10, RBL2, LOC100129104, ANXA9, USP36, CMYA5,
SLC25A16, MIR324, SNORA18, AGAP5, PABPC4, PILRB, CNEP1R1, VPS9D1, LINC00921, BTBD8, SNORD45C, ZNF557, NHLRC3, GGA3, PLEKHM1, ZNF263, SPATA2, E2F4, GSPT1, CCT6A2P, LINC00630, LOC100128653, TXNDC11, LOC150776, BLCAP,
ZNF140, LOC100507131, TMEM186, SNORA71C, PPP1R12C, TMED6, SYVN1, PDP2, ATG14, CYP2U1, LINC01347, ANKRD11, EDC4, MAP3K14, GHRL, PDPK1, S100A1, LOC401320, LONP2, ZNF75A, SLC25A46, TMCO1, HMOX2, NPIPB3, ATR,
PKD1, NAT9, LOC440434, CLCN6, MSANTD4, LINC00342, SNORA44, TRIM52, PHAF1, TNRC6A, UBALD1, CC2D1B, MINDY1, FBXO31, ZNF260, SEC14L1P1, FBXO43, SLC23A1, CCDC78, REV1, FBRS, SNHG12, ZNF10, DDX55, ZNF276,
LIME1, AHSA2P, GUCA1B, CSNK2A2, PARN, GAN, C4B, MTHFSD, ZSCAN32, POLR3E, LOC644656, NPIPB11, TEKTIP1, ZNF182, NEMP2, MON1B, GOLGB1, ANKRD36, SETD1A, HERC1, ZBTB3, SUV39H1, OGFOD1, KCTD5, TEP1,
SERTAD3, CCDC91, LINC01004, MGRN1, AP1G1, LOC100129215, SDHAP1, TMEM35B, HNRNPA1L2, ZNF174, HTATIP2, SAP30L-AS1, ALKBH3, FANCA, N4BP1, COG3, LTN1, LOC100272217, SNORA32, CROCCP3, ZDHHC7, PGAP6, GPR75, CLCN7, AGFG2,
TFCP2, SNORD35B, JMJD1C, AFG3L1P, TRAF7, ZNFX1, MAVS, LOC100505870, RBM19, EPM2AIP1, C4A, MMP25, TAF1A, ZNF70, WDR27, RAD52, HEATR3, PVRIG, PISD, UBN1, ANKS3, ZSWIM1, TRIM4, IFT70A, ZFP69B,
SNORD5, TSC2, NBEAL1, LOC90834, ZNF335, SNORA51, NPPA-AS1, STK26, SNORD58A, ZNF23, ARHGAP11B, CCNL1, GIGYF1, AKTIP, RAD51-AS1, VWA8, CLDN20, ERVK13-1, CREBBP, NUDT12, CELF6, CATSPER2, PKD1P1, TSR3, FOXK1,
SNORD45B, LINC01023, RNF32-DT, AARS1, LYG1, LINC01311, ERN1, MTRR, KCNJ14, ATG16L1, ZC3H7A, GNPTG, MOSMO, MYH9, UTP4, TARBP1, DNAJC27, LY6G5B, SAPCD1, TIGD7, HERC2P9, H4C16, SNORD14A, ZNF767P, COQ9,
C4B_2, DCAF8, UQCC4, EMC8, PROSER3, KMT2C, LINC00235, SNORA10, CCDC154, MEI1, EME2, DCAF4, GLG1, SPRYD4, DNHD1, HERC2P2, SCARNA27, ARFGAP1, LOC644794, MIR3176, ANP32A-IT1, OFD1, EEF2KMT, WASHC2C, LOC100506459,
ZNF564, LOC100630923, LOC100133286, DDX12P, MLXIP, ANKRD23, CTAGE7P, PRRC2C, AKAP11, TAF1C, PRKRIP1, ALG1, CCNL2, LINC01126, CEP290, FBXO4, TMC2, CAPN15, NIP7, NUBP1, LOC100288162, LRP5L, TENT4B, MIGA2, OPA3,
XPNPEP3, CHKB-CPT1B, LRIF1, CSKMT, ABCF3, NPHP4, TMEM208, GLS, KATNIP, SLC9A8, ELMOD3, FAHD1, DPP9-AS1, GOLGA8B, SDHAP2, PHLPP2, RNF111, GSTM4, LOC100288778, STX16, OGFRP1, ZFP41, BAIAP3, ZFC3H1, FASTKD4,
RRBP1, TOGARAM1, ZNF587, RBM28, KAT2A, CEP20, SNORA17A, ALG10B, SMG1P3, TSLIG2, FUT2, NPRL3, NAGPA, MIR3916, EFR3A, MAN2C1, NR6A1, SHOX2, FLJ37201, VAC14, PDF, ZBTB7A, TBC1D24, TNFRSF6B, SNORD63,
XRCC2, KMT2D, FLACC1, CHRNE, RB1, JPH3, ZC3H13, ADIRF, PABPC1L, ZNF19, SNORD60, TTC14, VAC14-AS1, DNAJA2, SLC25A32, RPUSD1, PSMD12, RIPOR1, WNT3, HLTF, CARD9, LOC100505620, LOC728752, PROB1, WARS1,
TAF1, SMIM5, RUNDC1, EEA1, MIR186, SNORA61, PPP1R3E, AMDHD2, SNORD67, ECE1, RSL1D1, UBXN11, TBC1D3, NOB1, GIT2, GOLGA4, TASOR2, LOC100130428, PERM1, AGAP6, ABCC2, RNF166, DDX19A, DNASE1, MSH5-SAPCD1,
LOC100134822, SPG7, ALG2, RRN3P3, MT-TS2, L3MBTL1, PPP6R1, ANKRD31, TCOF1, GOLGA8A, RAB40C, CWC25, SLC25A25-AS1, CHKB, WWP2, CIAO3, NCOR2, SNORA29, SMA4, HSD17B12, MMP24, ECHDC2, SNORA40, AGAP11, SNORA5B,
DUS2, SLX4, THUMPD1, SNHG10, CBR1, SIRT7, L3HYPDH, MIR4435-2HG, MT-TL2, DHODH, CASKIN1, CLASRP, MIR1307, TRMT13, SNTB2, FBXW8, HYAL1, GFOD2, MRPL42P5, SMG1P2, GALR2, WFIKKN1, LNPEP, ZSCAN12, SNORA24,
WDR5B, DNAAF8, SLC36A4, MST1P2, NLRX1, SNORA84, GPR135, SGK2, S100A11, SLC7A5P2, CEMP1, NFATC2IP, RBFOX3, MIR3651, NAGPA-AS1, TYW3, TRIOBP, SPEN, PGP, SNORD52, GAPDHS, SBDSP1, SIN3B, AFF1, BLTP1,
ZDBF2, ABCC10, SLC38A7, SNORD14C, SPTBN5, LOC283922, BAIAP2L2, TCTA, TVP23A, CFAP20DC, SNORD94, HECTD4, PLA2G4B, SRRM2, SNORD29, FLJ45513, LOC100506282, CROCCP2, STX16-NPEPL1, POU2F2, ALKBH1, TBL3, TMEM101, CPT1B, USP15,
MAMDC4, ELK4, NKTR, MSH5, LOC100133331, SLC34A3, SNORA5A, ITPRID2, SNORD110, LOC100131691, PILRA, FUT4, AKAP8, RYR3, DNAJC25, LCAT, USP7
